Diazoxide
Homo sapiens, Harmonizome dataset HMDB Metabolites of Enzymes

A benzothiadiazine that is the S,S-dioxide of 2H-1,2,4-benzothiadiazine which is substituted at position 3 by a methyl group and at position 7 by chlorine. A peripheral vasodilator, it increases the concentration of glucose in the plasma and inhibits the secretion of insulin by the beta- cells of the pancreas. It is used orally in the management of intractable hypoglycaemia and intravenously in the management of hypertensive emergencies. (Chemical Entities of Biological Interest Ontology, CHEBI_4495)

Link: http://www.hmdb.ca/metabolites/HMDB15251
Set type: metabolite
Association: protein-metabolite associations by manual literature curation
Measurement: association by literature curation

Genes (7):
ATP1A1, CA1, CA2, GLUL, KCNJ11, KCNMA1, SLC12A3
